Organism: Homo sapiens
Source: Enrichr library Rummagene signatures
Set type: gene sets mined from supplementary tables of open-access papers
Resource: https://rummagene.com/

Labelled up (13):
TCF7, SRY, TXN, TXK, NPM1, NCK2, NPAS3, VWC2L, TSPYL2, SLIT3, TLR4, TAF9, RPS6KA5

Set: PMC6547541-13059 2019 1713 MOESM2 ESM.xlsx-PageRank UP-Unnamed 48
Study: PMC6547541
